3-hydroxyacyl-CoA dehydratase activity
Danio rerio, Gene Ontology annotations

Catalysis of the reaction: a 3-hydroxy-fatty acyl-CoA = a (2E)-enoyl-CoA + H2O.

Identifier: GO:0018812
Parent terms: is a enoyl-CoA hydratase activity
Child terms with annotated genes: (2E)-enoyl-CoA hydratase activity (4)
Aspect: molecular function
Evidence codes: IBA biological aspect of ancestor; IEA electronic annotation; ISS sequence or structural similarity

Genes annotated directly (4):
- ehhadh (enoyl-CoA hydratase and 3-hydroxyacyl CoA dehydrogenase): enables, ISS; IEA
- hacd1 (3-hydroxyacyl-CoA dehydratase 1): enables, IBA
- hacd3 (3-hydroxyacyl-CoA dehydratase 3): enables, IBA
- hacd4 (3-hydroxyacyl-CoA dehydratase 4): enables, IBA

Further genes annotated to more specific terms (1):
- hacd2 (3-hydroxyacyl-CoA dehydratase 2)
